# eosinophilic myelocyte

Organism: Homo sapiens
Source: Harmonizome dataset TISSUES Text-mining Tissue Protein Expression Evidence Scores
Set type: tissue
Association: protein-tissue associations from automated text-mining of biomedical literature
Measurement: association by text-mining

Myelocytes are further distinguished according to the type of granules that develop, i.e., neutrophilic myelocyte (60%), eosinophilic myelocyte, basophilic myelocyte (3%). (BRENDA Tissue and Enzyme Source Ontology, BTO_0003454)

Genes (16):
- CLC (Charcot-Leyden crystal galectin)
- IL5 (interleukin 5)
- IL5RA (interleukin 5 receptor subunit alpha)
- CCL3L1 (C-C motif chemokine ligand 3 like 1)
- LYZ (lysozyme)
- PHYH (phytanoyl-CoA 2-hydroxylase)
- MPO (myeloperoxidase)
- CYBA (cytochrome b-245 alpha chain)
- CD68 (CD68 molecule)
- EPX (eosinophil peroxidase)
- RAC2 (Rac family small GTPase 2)
- S100B (S100 calcium binding protein B)
- CD33 (CD33 molecule)
- CSF2 (colony stimulating factor 2)
- LTF (lactotransferrin)
- CCL3 (C-C motif chemokine ligand 3)
